# regulation of cardiac muscle contraction by calcium ion signaling

Organism: Homo sapiens
Source: Gene Ontology annotations
Aspect: biological process
Evidence codes: IBA biological aspect of ancestor; IDA direct assay; IEA electronic annotation; IMP mutant phenotype; ISS sequence or structural similarity; TAS traceable author statement

Any process that modulates the frequency, rate or extent of cardiac muscle contraction by changing the calcium ion signals that trigger contraction.

Genes annotated directly (12):
- ANK2 (ankyrin 2): involved in, IMP PMID:12571597
- ATP1B1 (ATPase Na+/K+ transporting subunit beta 1): involved in, ISS; IEA
- ATP2A2 (ATPase sarcoplasmic/endoplasmic reticulum Ca2+ transporting 2): involved in, IDA PMID:10587333; IBA
- JPH1 (junctophilin 1): involved in, TAS PMID:19095005; IEA
- JPH2 (junctophilin 2): involved in, TAS PMID:19095005; IEA
- JPH3 (junctophilin 3): involved in, TAS PMID:19095005; IEA
- JPH4 (junctophilin 4): involved in, TAS PMID:19095005; IEA
- NOS1 (nitric oxide synthase 1): involved in, TAS PMID:18337493
- RYR2 (ryanodine receptor 2): involved in, IMP PMID:17875969
- SLC8A1 (solute carrier family 8 member A1): involved in, TAS PMID:23224879
- SLC9A1 (solute carrier family 9 member A1): involved in, IMP PMID:15105296
- TNNI3 (troponin I3, cardiac type): involved in, IMP PMID:25771144

Further genes annotated to more specific terms (20):
- GSTM2 (glutathione S-transferase mu 2)
- CALM3 (calmodulin 3)
- FKBP1B (FKBP prolyl isomerase 1B)
- GSTO1 (glutathione S-transferase omega 1)
- FKBP1A (FKBP prolyl isomerase 1A)
- CALM1 (calmodulin 1)
- CAMK2D (calcium/calmodulin dependent protein kinase II delta)
- CLIC2 (CLIC family member 2)
- DMD (dystrophin)
- CALM2 (calmodulin 2)
- TRDN (triadin)
- MIR133A1 (microRNA 133a-1)
- PRKACA (protein kinase cAMP-activated catalytic subunit alpha)
- MIR1-1 (microRNA 1-1)
- ASPH (aspartate beta-hydroxylase)
- FKBP1C (FKBP prolyl isomerase family member 1C)
- CACNA1C (calcium voltage-gated channel subunit alpha1 C)
- CASQ2 (calsequestrin 2)
- ATP1A2 (ATPase Na+/K+ transporting subunit alpha 2)
- HRC (histidine rich calcium binding protein)

Identifier: GO:0010882
Synonyms: regulation of cardiac muscle contraction by calcium ion signalling
Parent terms: is a calcium-mediated signaling; is a regulation of cardiac muscle contraction
Child terms with annotated genes: regulation of cardiac muscle contraction by regulation of the release of sequestered calcium ion (23)
